# N2-acetyl-L-ornithine:2-oxoglutarate 5-transaminase activity

Organism: Candida albicans SC5314
Source: Gene Ontology annotations
Aspect: molecular function
Evidence codes: IBA biological aspect of ancestor

Catalysis of the reaction: N(2)-acetyl-L-ornithine + 2-oxoglutarate = N-acetyl-L-glutamate 5-semialdehyde + L-glutamate.

Genes annotated directly (1):
- ARG8 (acetylornithine transaminase): enables, IBA

Identifier: GO:0003992
Synonyms: N2-acetyl-L-ornithine:2-oxoglutarate 5-aminotransferase activity; N2-acetylornithine 5-aminotransferase activity
Parent terms: is a transaminase activity
